Transcription factor: MYB63 (AT1G79180)
Species: Arabidopsis thaliana
Database: AGRIS AtRegNet

DAP-seq targets, PMID 27203113 (2352):
4CL1, 4CL2, 4CL3, 4CL5, 5PTASE13, AAC1, AAE15, AAE18, AAT, ABA4, ABC4, ABCB18, ABCB22, ABCC7, ABCG13, ABCG2, ABCG23, ABCG26, ABCG28, ABCG29, ABCG33, ABCG5, ABCI19, ABI3, ABO1,
ACA8, ACBP6, ACD2, ACLA-3, ACLB-1, ACOS5, ACR7, ACS4, ADF5, ADK1, ADS2, ADT1, ADT4, ADT5, ADT6, AER, AFB5, AFH1, AGL33, AGL41, AGL86, AGL92, AGL95, AGP10, AGP11,
AGP19, AGP2, AGP21, AGP3, AGP30, AGP40, AGP6, AGP7, AGP9, AGY1, AIB, AIG1, AIG2, AILP1, AK-LYS1, ALA1, ALA2, ALDH2B7, ALDH3H1, ALDH3I1, ALY2, AMT1;2, ANT1, AO1, AO4,
AOP3, AOS, AP4.3A, APC6, APG2, APK, APK2A, APK2B, APL2, APR1, APT1, APX1, ARAC5, ARAD1, ARAD2, ARF1, ARF11, ARF16, ARF19, ARI8, ARK2, ARO4, ARR3, ARR7, ARR9,
ASP5, AT1G01080, AT1G01310, AT1G01570, AT1G01710, AT1G01725, AT1G01890, AT1G01980, AT1G02210, AT1G02391, AT1G02590, AT1G02990, AT1G03040, AT1G03830, AT1G04300, AT1G04660, AT1G04800, AT1G04910, AT1G05135, AT1G05170, AT1G05380, AT1G05562, AT1G05660, AT1G05805, AT1G05930,
AT1G06000, AT1G06340, AT1G06440, AT1G06550, AT1G07270, AT1G07450, AT1G07520, AT1G07885, AT1G08760, AT1G08910, AT1G09110, AT1G09130, AT1G09195, AT1G09280, AT1G09320, AT1G09500, AT1G09880, AT1G10390, AT1G11230, AT1G11360, AT1G11440, AT1G11482, AT1G11850, AT1G12000, AT1G12100,
AT1G12170, AT1G12230, AT1G12330, AT1G12460, AT1G13940, AT1G14040, AT1G14170, AT1G14315, AT1G14580, AT1G14686, AT1G14710, AT1G15120, AT1G15200, AT1G15740, AT1G15800, AT1G16170, AT1G16270, AT1G16310, AT1G16350, AT1G16515, AT1G16770, AT1G17940, AT1G18485, AT1G18871, AT1G19190,
AT1G19450, AT1G19840, AT1G19880, AT1G20070, AT1G20130, AT1G20290, AT1G20310, AT1G20490, AT1G20680, AT1G20880, AT1G21260, AT1G21440, AT1G21470, AT1G21475, AT1G21490, AT1G21560, AT1G21680, AT1G21695, AT1G21810, AT1G22080, AT1G22180, AT1G22410, AT1G22420, AT1G22470, AT1G22540,
AT1G23040, AT1G23050, AT1G23052, AT1G23205, AT1G23590, AT1G23650, AT1G23700, AT1G24000, AT1G24267, AT1G24290, AT1G24360, AT1G24430, AT1G24600, AT1G25275, AT1G25530, AT1G26090, AT1G26160, AT1G26500, AT1G26610, AT1G26640, AT1G26815, AT1G26911, AT1G27060, AT1G27090, AT1G27220,
AT1G27250, AT1G27285, AT1G27330, AT1G27420, AT1G27710, AT1G27890, AT1G27900, AT1G28390, AT1G28400, AT1G28410, AT1G28610, AT1G28640, AT1G28680, AT1G28700, AT1G28815, AT1G29025, AT1G29070, AT1G29190, AT1G29320, AT1G29380, AT1G29500, AT1G29880, AT1G30080, AT1G30090, AT1G30290,
AT1G30473, AT1G30475, AT1G30630, AT1G30820, AT1G31130, AT1G31300, AT1G31310, AT1G31380, AT1G31440, AT1G31670, AT1G31690, AT1G31710, AT1G31850, AT1G31900, AT1G31983, AT1G32190, AT1G32290, AT1G32650, AT1G32710, AT1G32740, AT1G33080, AT1G33170, AT1G33330, AT1G33530, AT1G33600,
AT1G33710, AT1G34042, AT1G34060, AT1G34110, AT1G35146, AT1G35181, AT1G35400, AT1G35405, AT1G35830, AT1G36070, AT1G36630, AT1G36675, AT1G36770, AT1G42120, AT1G42430, AT1G42450, AT1G42490, AT1G42700, AT1G42745, AT1G42888, AT1G43030, AT1G43140, AT1G43195, AT1G43300, AT1G43860,
AT1G44191, AT1G44478, AT1G44740, AT1G44970, AT1G44990, AT1G45035, AT1G45163, AT1G47405, AT1G47480, AT1G47970, AT1G48080, AT1G48325, AT1G48510, AT1G48570, AT1G48610, AT1G48840, AT1G48860, AT1G48990, AT1G49250, AT1G49350, AT1G49490, AT1G49560, AT1G49580, AT1G49650, AT1G50130,
AT1G50620, AT1G50691, AT1G51750, AT1G51870, AT1G52120, AT1G52130, AT1G52210, AT1G52370, AT1G52420, AT1G52565, AT1G52615, AT1G52620, AT1G52630, AT1G52710, AT1G53010, AT1G53100, AT1G53110, AT1G53260, AT1G53440, AT1G53635, AT1G53780, AT1G54850, AT1G55040, AT1G55210, AT1G55340,
AT1G55535, AT1G56390, AT1G56540, AT1G56612, AT1G56690, AT1G57650, AT1G57660, AT1G58170, AT1G59660, AT1G60020, AT1G60590, AT1G61600, AT1G61710, AT1G61750, AT1G62333, AT1G62410, AT1G62480, AT1G63100, AT1G63230, AT1G63290, AT1G63550, AT1G63660, AT1G63720, AT1G64620, AT1G65090,
AT1G65150, AT1G65230, AT1G65365, AT1G65810, AT1G65850, AT1G65940, AT1G66480, AT1G66553, AT1G66810, AT1G67050, AT1G67120, AT1G67700, AT1G67856, AT1G67910, AT1G68630, AT1G68670, AT1G68710, AT1G68780, AT1G68810, AT1G68850, AT1G69080, AT1G69140, AT1G69150, AT1G69680, AT1G69790,
AT1G70160, AT1G70400, AT1G70420, AT1G70885, AT1G71170, AT1G71240, AT1G71691, AT1G71695, AT1G71710, AT1G72190, AT1G72240, AT1G72410, AT1G73240, AT1G74060, AT1G74120, AT1G74360, AT1G74370, AT1G74580, AT1G75160, AT1G75163, AT1G75170, AT1G75190, AT1G75230, AT1G75290, AT1G75490,
AT1G75580, AT1G75670, AT1G75810, AT1G76065, AT1G76070, AT1G76240, AT1G76250, AT1G76510, AT1G76550, AT1G76610, AT1G77405, AT1G77500, AT1G77525, AT1G77600, AT1G78560, AT1G78990, AT1G79170, AT1G79470, AT1G79480, AT1G79570, AT1G80220, AT1G80360, AT1G80745, AT2G01023, AT2G01422,
AT2G01667, AT2G01680, AT2G01690, AT2G01780, AT2G01810, AT2G01820, AT2G01840, AT2G02490, AT2G02550, AT2G02630, AT2G02960, AT2G03370, AT2G03390, AT2G03460, AT2G03505, AT2G03920, AT2G04035, AT2G04400, AT2G04610, AT2G04925, AT2G04930, AT2G05390, AT2G05635, AT2G05800, AT2G05801,
AT2G05803, AT2G06140, AT2G06845, AT2G06910, AT2G06912, AT2G07660, AT2G07704, AT2G07806, AT2G08986, AT2G10030, AT2G10160, AT2G10860, AT2G10931, AT2G10940, AT2G10960, AT2G10975, AT2G11670, AT2G12000, AT2G12340, AT2G13420, AT2G13431, AT2G13660, AT2G13705, AT2G13950, AT2G14190,
AT2G14255, AT2G14550, AT2G14692, AT2G14860, AT2G14870, AT2G15030, AT2G15045, AT2G15100, AT2G15880, AT2G16510, AT2G16710, AT2G16760, AT2G16800, AT2G17064, AT2G17150, AT2G17240, AT2G17280, AT2G17490, AT2G17630, AT2G17670, AT2G17760, AT2G17920, AT2G18115, AT2G18162, AT2G18480,
AT2G18735, AT2G18890, AT2G18917, AT2G19090, AT2G19210, AT2G19780, AT2G19796, AT2G20110, AT2G20790, AT2G20970, AT2G21200, AT2G21340, AT2G21640, AT2G21725, AT2G22080, AT2G22200, AT2G22320, AT2G22420, AT2G22425, AT2G22510, AT2G22660, AT2G22807, AT2G22890, AT2G22905, AT2G22930,
AT2G22960, AT2G23300, AT2G23450, AT2G23540, AT2G24140, AT2G24650, AT2G24700, AT2G25100, AT2G25530, AT2G25697, AT2G25737, AT2G25970, AT2G26450, AT2G26790, AT2G26940, AT2G27260, AT2G27980, AT2G28050, AT2G28680, AT2G29000, AT2G29040, AT2G29210, AT2G29590, AT2G29600, AT2G29628,
AT2G29710, AT2G29780, AT2G29820, AT2G29860, AT2G30120, AT2G30630, AT2G30680, AT2G30720, AT2G30850, AT2G30933, AT2G31040, AT2G31110, AT2G31220, AT2G31860, AT2G32710, AT2G33520, AT2G33850, AT2G33970, AT2G34140, AT2G34355, AT2G34400, AT2G34800, AT2G34930, AT2G35050, AT2G35120,
AT2G35330, AT2G35760, AT2G35945, AT2G36210, AT2G36261, AT2G36290, AT2G36550, AT2G36560, AT2G36881, AT2G37140, AT2G37500, AT2G37700, AT2G37900, AT2G38600, AT2G38780, AT2G38995, AT2G39240, AT2G39360, AT2G39690, AT2G39710, AT2G39750, AT2G40070, AT2G40113, AT2G40120, AT2G40720,
AT2G40815, AT2G41170, AT2G41710, AT2G41820, AT2G42670, AT2G42690, AT2G42940, AT2G43180, AT2G43390, AT2G43420, AT2G43620, AT2G43745, AT2G43770, AT2G43800, AT2G44304, AT2G44340, AT2G44383, AT2G44735, AT2G45290, AT2G45300, AT2G45620, AT2G45910, AT2G46150, AT2G46320, AT2G46535,
AT2G46550, AT2G46630, AT2G47250, AT2G47530, AT2G48130, AT2G48160, AT3G01300, AT3G01325, AT3G01350, AT3G01560, AT3G01760, AT3G01980, AT3G02360, AT3G02670, AT3G02880, AT3G03150, AT3G03320, AT3G03440, AT3G03590, AT3G03790, AT3G03940, AT3G04220, AT3G04500, AT3G04550, AT3G04590,
AT3G04780, AT3G05770, AT3G06180, AT3G06200, AT3G06320, AT3G06390, AT3G06470, AT3G06770, AT3G07210, AT3G07290, AT3G07340, AT3G07500, AT3G07550, AT3G07720, AT3G08600, AT3G08630, AT3G08885, AT3G09000, AT3G09032, AT3G09160, AT3G09980, AT3G10680, AT3G10845, AT3G11100, AT3G11280,
AT3G11490, AT3G11800, AT3G11850, AT3G11960, AT3G12143, AT3G12590, AT3G12900, AT3G12950, AT3G13020, AT3G13227, AT3G13350, AT3G13480, AT3G13590, AT3G13610, AT3G13840, AT3G13965, AT3G13990, AT3G14100, AT3G14880, AT3G15010, AT3G15040, AT3G15250, AT3G15680, AT3G15710, AT3G15920,
AT3G15935, AT3G15940, AT3G16712, AT3G16780, AT3G16940, AT3G17050, AT3G17130, AT3G17200, AT3G17580, AT3G17998, AT3G18360, AT3G18560, AT3G18950, AT3G19010, AT3G19020, AT3G19070, AT3G19100, AT3G19184, AT3G19360, AT3G19390, AT3G19460, AT3G19540, AT3G19895, AT3G20850, AT3G20898,
AT3G21690, AT3G21755, AT3G21781, AT3G22121, AT3G22133, AT3G22136, AT3G22142, AT3G22150, AT3G22270, AT3G22540, AT3G22600, AT3G22620, AT3G22968, AT3G22970, AT3G23020, AT3G23085, AT3G23160, AT3G23175, AT3G23300, AT3G23330, AT3G23450, AT3G23570, AT3G23620, AT3G23750, AT3G24030,
AT3G24210, AT3G24240, AT3G24250, AT3G24450, AT3G24518, AT3G24530, AT3G24860, AT3G25715, AT3G25750, AT3G25790, AT3G26110, AT3G26265, AT3G26935, AT3G27220, AT3G27250, AT3G27350, AT3G27416, AT3G27570, AT3G28260, AT3G28310, AT3G28350, AT3G28440, AT3G28460, AT3G28600, AT3G28720,
AT3G28750, AT3G28790, AT3G29032, AT3G29120, AT3G29152, AT3G29240, AT3G29305, AT3G29310, AT3G29572, AT3G29630, AT3G29720, AT3G29760, AT3G29781, AT3G29787, AT3G29790, AT3G30170, AT3G30300, AT3G30335, AT3G30570, AT3G30838, AT3G31023, AT3G32031, AT3G32465, AT3G33055, AT3G33058,
AT3G33131, AT3G41979, AT3G42050, AT3G42052, AT3G42190, AT3G42550, AT3G42653, AT3G42950, AT3G43050, AT3G43290, AT3G43315, AT3G43520, AT3G43715, AT3G43825, AT3G43828, AT3G43940, AT3G43990, AT3G44093, AT3G44190, AT3G44264, AT3G44605, AT3G44755, AT3G44765, AT3G44830, AT3G44840,
AT3G45095, AT3G45210, AT3G45250, AT3G45256, AT3G45260, AT3G45380, AT3G45490, AT3G45530, AT3G45740, AT3G45755, AT3G45770, AT3G45840, AT3G46170, AT3G46500, AT3G46610, AT3G46650, AT3G46920, AT3G46960, AT3G47070, AT3G47200, AT3G47680, AT3G48020, AT3G48180, AT3G48770, AT3G48840,
AT3G49050, AT3G49051, AT3G49330, AT3G49450, AT3G49645, AT3G49950, AT3G50090, AT3G50230, AT3G50370, AT3G50590, AT3G50665, AT3G51120, AT3G51135, AT3G51190, AT3G51540, AT3G51930, AT3G52072, AT3G52230, AT3G52640, AT3G52760, AT3G52790, AT3G53100, AT3G53140, AT3G53490, AT3G54100,
AT3G54240, AT3G54290, AT3G54580, AT3G54680, AT3G54750, AT3G54930, AT3G55060, AT3G55420, AT3G55430, AT3G55470, AT3G55590, AT3G55646, AT3G55700, AT3G55735, AT3G55840, AT3G55960, AT3G56580, AT3G56600, AT3G56880, AT3G57250, AT3G57460, AT3G57470, AT3G57500, AT3G57620, AT3G58570,
AT3G58900, AT3G59120, AT3G59300, AT3G59310, AT3G59880, AT3G60080, AT3G60110, AT3G60318, AT3G60560, AT3G60790, AT3G60940, AT3G61410, AT3G61610, AT3G61920, AT3G61980, AT3G62190, AT3G62200, AT3G62310, AT3G62580, AT3G63070, AT3G63445, AT4G00390, AT4G00695, AT4G00750, AT4G01280,
AT4G01490, AT4G01570, AT4G01730, AT4G01870, AT4G01985, AT4G02140, AT4G02200, AT4G02410, AT4G02555, AT4G02660, AT4G02830, AT4G03364, AT4G03740, AT4G04120, AT4G04145, AT4G04750, AT4G05160, AT4G06570, AT4G06598, AT4G06635, AT4G06700, AT4G07516, AT4G07517, AT4G07583, AT4G08140,
AT4G08340, AT4G08550, AT4G08740, AT4G09810, AT4G10320, AT4G10603, AT4G10800, AT4G10820, AT4G11211, AT4G11270, AT4G11450, AT4G11690, AT4G11800, AT4G11970, AT4G12160, AT4G12220, AT4G12240, AT4G12640, AT4G12700, AT4G13215, AT4G13450, AT4G13470, AT4G13600, AT4G13611, AT4G13615,
AT4G13760, AT4G13918, AT4G13992, AT4G14060, AT4G14165, AT4G14200, AT4G14300, AT4G14301, AT4G14350, AT4G14360, AT4G14415, AT4G14420, AT4G14990, AT4G15120, AT4G15150, AT4G15160, AT4G15390, AT4G15460, AT4G15590, AT4G15810, AT4G15980, AT4G16010, AT4G16141, AT4G16330, AT4G16410,
AT4G16563, AT4G16850, AT4G17100, AT4G17483, AT4G17810, AT4G17900, AT4G17914, AT4G18250, AT4G18310, AT4G18596, AT4G18630, AT4G18670, AT4G18690, AT4G18820, AT4G19420, AT4G19452, AT4G19590, AT4G19610, AT4G19980, AT4G19985, AT4G20040, AT4G20250, AT4G20390, AT4G20840, AT4G20880,
AT4G21240, AT4G21620, AT4G21630, AT4G21640, AT4G22020, AT4G22066, AT4G22110, AT4G22320, AT4G22400, AT4G22470, AT4G22485, AT4G22505, AT4G22754, AT4G23000, AT4G23120, AT4G23364, AT4G23432, AT4G24025, AT4G24070, AT4G24130, AT4G24160, AT4G24700, AT4G24730, AT4G24790, AT4G24810,
AT4G25070, AT4G25410, AT4G25510, AT4G25690, AT4G25710, AT4G26980, AT4G27020, AT4G27300, AT4G27570, AT4G27740, AT4G28140, AT4G28260, AT4G28450, AT4G28480, AT4G29020, AT4G29030, AT4G29690, AT4G29700, AT4G29970, AT4G30620, AT4G30825, AT4G30910, AT4G30975, AT4G31115, AT4G31150,
AT4G31760, AT4G31830, AT4G31880, AT4G32140, AT4G32230, AT4G32285, AT4G32460, AT4G32475, AT4G32510, AT4G32870, AT4G32915, AT4G33040, AT4G33540, AT4G33890, AT4G33970, AT4G34660, AT4G35080, AT4G35110, AT4G35170, AT4G35880, AT4G36648, AT4G36808, AT4G36820, AT4G36945, AT4G36988,
AT4G37100, AT4G37620, AT4G37900, AT4G38080, AT4G38225, AT4G38540, AT4G38710, AT4G38932, AT4G38980, AT4G39530, AT4G39550, AT4G39720, AT4G39750, AT4G39756, AT4G39955, AT4G39970, AT4G40045, AT59, AT5G01020, AT5G01715, AT5G01849, AT5G01890, AT5G01960, AT5G02240, AT5G02580,
AT5G02830, AT5G02890, AT5G03380, AT5G03490, AT5G03705, AT5G04020, AT5G05060, AT5G05190, AT5G05250, AT5G05310, AT5G05320, AT5G05570, AT5G05640, AT5G05650, AT5G05840, AT5G06550, AT5G06610, AT5G06830, AT5G07020, AT5G07170, AT5G07400, AT5G07740, AT5G08300, AT5G08320, AT5G10160,
AT5G10745, AT5G11460, AT5G11560, AT5G11770, AT5G11780, AT5G11960, AT5G12300, AT5G12360, AT5G12400, AT5G12470, AT5G13100, AT5G13181, AT5G13200, AT5G13250, AT5G13400, AT5G13620, AT5G13760, AT5G13900, AT5G14150, AT5G14160, AT5G14360, AT5G14410, AT5G14530, AT5G14700, AT5G14860,
AT5G14920, AT5G14970, AT5G14980, AT5G15200, AT5G15740, AT5G15820, AT5G15880, AT5G16330, AT5G16380, AT5G16610, AT5G16740, AT5G16920, AT5G16960, AT5G17000, AT5G17010, AT5G17090, AT5G17160, AT5G17210, AT5G17380, AT5G17630, AT5G17980, AT5G18190, AT5G18202, AT5G18230, AT5G18310,
AT5G18650, AT5G19060, AT5G19100, AT5G19290, AT5G19440, AT5G19485, AT5G20130, AT5G20700, AT5G20790, AT5G20880, AT5G21940, AT5G22040, AT5G22200, AT5G22620, AT5G22820, AT5G22870, AT5G22930, AT5G23100, AT5G23110, AT5G23170, AT5G23180, AT5G23520, AT5G23750, AT5G24080, AT5G24350,
AT5G24640, AT5G24680, AT5G24760, AT5G25230, AT5G25950, AT5G26330, AT5G26622, AT5G26642, AT5G26710, AT5G26730, AT5G26731, AT5G26840, AT5G26960, AT5G27095, AT5G27400, AT5G27460, AT5G27650, AT5G27770, AT5G27860, AT5G27889, AT5G28280, AT5G28300, AT5G28469, AT5G28515, AT5G28550,
AT5G28672, AT5G28776, AT5G28790, AT5G28821, AT5G28824, AT5G28940, AT5G29762, AT5G31770, AT5G31804, AT5G31821, AT5G31838, AT5G32450, AT5G32513, AT5G32825, AT5G33200, AT5G33432, AT5G34581, AT5G35090, AT5G35100, AT5G35111, AT5G35416, AT5G35560, AT5G35608, AT5G36905, AT5G37030,
AT5G37250, AT5G37550, AT5G37710, AT5G38400, AT5G38490, AT5G38680, AT5G38700, AT5G38870, AT5G39350, AT5G39410, AT5G39990, AT5G40000, AT5G40140, AT5G40150, AT5G40400, AT5G40500, AT5G40570, AT5G40590, AT5G40790, AT5G40800, AT5G41491, AT5G41670, AT5G41680, AT5G41690, AT5G42010,
AT5G42060, AT5G42092, AT5G42232, AT5G42310, AT5G42510, AT5G42567, AT5G42740, AT5G42785, AT5G42830, AT5G43100, AT5G43175, AT5G43415, AT5G43830, AT5G43930, AT5G44170, AT5G44350, AT5G44400, AT5G44470, AT5G44568, AT5G44630, AT5G44720, AT5G44730, AT5G45275, AT5G45630, AT5G45670,
AT5G46580, AT5G46840, AT5G46910, AT5G47030, AT5G47050, AT5G47250, AT5G47360, AT5G47530, AT5G47610, AT5G47800, AT5G47818, AT5G48050, AT5G48360, AT5G48550, AT5G48575, AT5G48700, AT5G48830, AT5G49350, AT5G49420, AT5G49690, AT5G49860, AT5G50360, AT5G50370, AT5G50860, AT5G50990,
AT5G51055, AT5G51105, AT5G51540, AT5G51590, AT5G51670, AT5G51920, AT5G51950, AT5G51970, AT5G51980, AT5G52180, AT5G52710, AT5G52750, AT5G53110, AT5G53144, AT5G53540, AT5G53750, AT5G53990, AT5G54150, AT5G54375, AT5G54830, AT5G55340, AT5G55350, AT5G55600, AT5G55830, AT5G56200,
AT5G56610, AT5G56770, AT5G56890, AT5G56900, AT5G56975, AT5G57040, AT5G57200, AT5G58000, AT5G58090, AT5G58150, AT5G58160, AT5G59050, AT5G59170, AT5G59470, AT5G59670, AT5G59770, AT5G60000, AT5G60022, AT5G60060, AT5G60430, AT5G60750, AT5G61050, AT5G61290, AT5G61510, AT5G61550,
AT5G61620, AT5G61890, AT5G62210, AT5G62260, AT5G62460, AT5G62780, AT5G62890, AT5G63020, AT5G63440, AT5G63490, AT5G64270, AT5G64401, AT5G64540, AT5G64572, AT5G64640, AT5G65240, AT5G65250, AT5G65440, AT5G65687, AT5G66070, AT5G66120, AT5G66220, AT5G66490, AT5G66600, AT5G66770,
AT5G66820, AT5G67290, AT5G67385, AT5G67430, AT5G67455, AT5G67510, AT5G67640, ATA1, ATCAD4, ATCSLA15, ATG18C, ATHB13, ATHSRP54A, ATM2, ATMIN7, ATMS1, ATN1, ATP-PRT2, ATR2, AtRZ-1c, ATS3, ATU2AF65A, ATX2, ATXR6, AUG4,
AVA-P2, AVA-P4, AVP1, AZG2, BAC2, BAM3, BAM5, BAT5, BBX14, BBX29, BCAT-1, BCAT4, BCCP2, BCE2, BEH4, BEL10, BETA-VPE, BGLU45, BGLU46, bHLH093, bHLH11, BIO1, BIP1, BON1, BOU,
BRIZ2, BRL2, BRL3, BSK5, BSL2, BSL3, BTF3, BXL1, BZIP17, bZIP19, bZIP2, bZIP23, BZIP27, BZS1, c-NAD-MDH2, C4H, CA1, CAB1, CAK4, CAM9, Cand1, Cand8, CAO, CB5-B, CBL,
CBR, CCD1, CCD7, CCoAOMT1, CCR1, CCR2, CCS, CDF1, CDG1, CDKB1;1, CEF, CEL2, CER1, CER2, CER4, CER9, CFIM-25, CHIL, CHX12, CHX21, CHX25, CHX6A, cICDH, CIPK12, CKL13,
ckl8, CKS1, CKX6, CLC-A, CLE17, CLH1, CLPB2, CM1, CNGC10, CNGC14, CNGC16, CNX5, COL4, COL5, COQ3, CP1, CP12-3, CP29, CPFTSY, cpHsc70-1, cpHsc70-2, CPL3, CPN60A, CPNIFS, cPT9,
CR4, CRD1, CRK1, CRK32, CRK37, CRL2, CRLK2, CRS1, CRT1a, CRTISO, CSA1, CSLA02, CSLA07, CSR1, CT-BMY, CUE1, CW9, CWLP, CYCA1;2, CYCA3;3, CYCD7;1, CYCP3;2, CYP51G2, CYP704B1, CYP705A1,
CYP705A6, CYP706A4, CYP706A6, CYP714A1, CYP71A16, CYP71A28, CYP721A1, CYP76G1, CYP79F1, CYP81H1, CYP82C3, CYP83A1, CYP86A4, CYP86A8, CYP96A8, CYP98A3, CYP98A9, CYSC1, D6PKL1, DAC, DAG1, DCP1, ddf2, DET1, DET2,
DFB, DFL1, DFR, DGK5, DHNAT1, DIC2, DIR6, DJ1F, DLAH, DML2, DMP7, DOF2, DOX1, DPBF2, DRL1, DSK2, DUF6, DUF7, EBF2, EC1.1, ECB2, ECH2, ECI1, ECT11, ECT2,
EDA9, EER4, EIF4G, ELF4-L1, ELF5, ELF8, EMB1006, EMB1080, EMB1135, EMB1144, emb1211, EMB2016, EMB2247, EMB2271, EMB2745, EMB3011, EMB3111, EMB3131, EME1B, ENO1, ENODL11, ENODL18, ENODL21, EOL2, EP1,
ERA1, ERCC1, ERD15, ERD9, ERF104, ERF12, ERF2, ERF7, ERF9, ESB1, ESP1, ETR2, EX2, EXL3, EXO, EXO70F1, EXPA11, EXPA13, EXPA14, EXPA15, EXPA17, EXPA4, EXPA8, EXPA9, EXT3,
EXT4, F3H, F8H, FAD3, FAR5, FBA8, FC2, FD3, FdC1, FDH, FER, FKF1, FLA5, FLA9, FLD, FLN1, FP3, FQR1, FRK1, FUT4, G18F, G2484-1, G3Pp1, G6PD1, G6PD2,
G6PD4, G6PD6, GA20OX4, GAMMA CA2, GAMMA-TIP, GATA1, GATL3, GCS1, GH9B1, GID1B, GIK, GIP2, GlcNAc1pUT1, GLDP2, GLN1;4, GLP5, GLT1, GONST1, GONST4, GORK, GPAT1, GPT1, GR-RBP1, GR-RBP3, GR1,
GRF4, GRP5, GSA2, GSH2, GSR2, GSTU20, GT13, GTR2, GUN1, GUS3, GYRB1, GYRB3, HA2, HAB1, HAC4, HB-12, HB-3, HB21, HB26, HB31, HCF101, HCF107, HCT, HDA05, HDG1,
HDG7, HEC2, HEXO3, HHP1, HHP2, HIRA, HISN6B, HMGS, HOG1, HOL2, HON5, HSC70-1, HSF4, HSFA1D, HSFA6B, HSI2, HSL1, HSL2, HSP23.6-MITO, HTH, IAA15, IAA29, IAA34, IAA9, IAGLU,
IBH1, ICK1, ICK6, IDD11, IDD16, IDD2, ILL6, IMPA-2, IMPA-7, ING2, INO80, INT3, IOS1, IPT6, iqd15, iqd17, IQD22, IQD25, IQD31, IRX3, IRX6, IWS1, J20, JAR1, KAK,
KAT5, KCO2, KCO6, KCS10, KCS2, KLCR3, KNAT3, KP1, KRP2, KT1, LAC1, LAC11, LAC2, LAC3, LAC8, LACS1, LACS2, LACS4, LACS8, LBD20, LBD38, LCR12, LCR5, LCV3, LEA,
LEC1, LGT9, LHCB2.1, LIF2, LOG5, LOJ, LOX4, LP1, LPLAT1, LPR1, LRL2, LRP1, LRX3, LSH1, LSH10, LSH7, LUL1, LUL3, LYK5, LysoPL2, LZF1, MAC3B, MAMI, MAN6, MAPKKK18,
MAPKKK9, MAPR3, MBP1, MED9, MEE20, MEE26, MEE32, MEE34, MEE55, MEE62, MES15, MES6, MFDX2, MIOX1, MIR159a, MIR166e, MIR169b, MIR171b, MIR171c, MIR172b, MIR394a, MIR418, MIR776, MIR858a, MIR862,
MIR869, MIRO3, MKK2, MKK4, ML1, ML4, MLP423, MLS, MMH-1, MMZ1, MOS2, MOT1, MRE11, MRU1, MS2, MSH6, MSL3, MSRB6, MSRB8, MSS1, MTHFR1, MTHFR2, MTO3, MUG7, MUG8,
MYB10, MYB118, MYB12, MYB3, MYB31, MYB32, MYB33, MYB3R-3, MYB4, MYB49, MYB51, MYB56, MYB58, MYB6, MYB62, MYB63, MYB68, MYB7, MYB82, MYB84, NAC006, NAC010, NAC028, NAC048, NAC080,
NAC096, NAC2, NAC3, NAC6, NAK, NAP57, NAPRT2, NAT12, NAT7, NBR1, NDA2, NDB4, NDF5, NET1A, NET2B, NF-YA6, NF-YA8, NF-YB11, NF-YC1, NF-YC4, NF-YC8, NFD3, NHL3, NIC2, NIMIN-3,
NIP7;1, NPC5, NPH4, NPSN12, NRAMP2, NRB4, NRPB10, NRT1.1, NRT1.6, NRT2.3, NRT2.6, NSP2, NTT, NTT1, NUB, NUC, NUDT18, NUDT7, NUDT9, OBP2, OEP80, OFP5, OFP8, OPT9, ORC4,
OSB3, OSB4, OSM34, P5CS1, PAB1, PAH2, PAL1, PAL2, PAL4, PAP1, PAP16, PAP20, PAP25, PAP85, PAPS3, PAR1, PAR2, PARP2, PAS2, PCK2, PCS1, PD1, PDF1, PDLP7, PEN3,
PERK10, PERK13, PERK2, PEX1, PEX12, PEX5, PEX7, PFA-DSP2, PFS2, PGR3, PGSIP3, PGSIP4, PGSIP8, PHO1, PHO1;H1, PHO2, PHOS32, Phox2, PHT2;1, PHT4;2, PHYE, PI-4KBETA1, PIF4, PIL6, PIN1,
PIP2;5, PIP2E, PIRL1, PIT1, PKp3, PLDBETA2, PMEPCRF, PMH1, PMI1, PMZ, PNC1, PP2-A13, PP2-A4, PP2-B14, PP2-B15, PP7, PPC3, PPOX, PR4, PRA1.C, PRA1.G2, PRK, PRK1, PRMT4A, PROPEP3,
PRORP2, PRORP3, PRP1, PRP39-2, PRP4, PRPS20, PRR1, PRS, PRXR1, PSAD-1, PSAG, PSAN, PSAT, PSBP-1, PSBY, PSD1, PSD3, PSK2, PSS1, PTL, PUB13, PUB39, PUB49, PUM11, PUM21,
PUP11, PUP3, PUP8, PUR ALPHA-1, PWD, PXN, PYL10, PYL6, QPT, QRT1, QRT2, QSOX2, QUL1, QWRF2, RABA1f, RAD52-2, RALF1, RALFL24, RAN3, RAN4, RBK1, RBOHD, RCD1, RCI3, RD2,
RD21A, RD21B, RE2, REV3, RFR1, RGF8, RHA3B, RHL2, RHM1, RHS17, RHS8, RING, RIP5, RKL1, RLP1, RLP11, RLP18, RLP20, RLP30, RLP31, RLP36, RLP6, RMA3, RNR2B, ROF1,
ROP1, ROP2, ROPGEF3, RP1, RPA70C, RPE, RPL3B, RPN10, RPN12a, RPS10B, RPSAb, RPT1A, RRC1, RRP41, RTFL15, RTV1, RUS6, RUXF, RWP1, RXF26, SAD2, SAHH2, SAM-2, SAM1, SAMC2,
SAPX, SAUL1, SAUR21, SBP2, SBT1.3, SCAB1, SCL1, SCL30, scpl10, scpl25, scpl29, scpl40, SCR, SCRL21, SDD1, SDG35, SDH1-2, SDHAF2, SDR2, SEOR1, SERK2, SESA1, SGB1, SHM4, SHM6,
SHS1, SIC, SIS3, SK2, SK32, SKP2B, sks16, SMT1, SMT2, SNOR108, SOS3, SOT16, SOT17, SPCH, SPP, SRC2, SRG3, ST2A, ST4B, STIPL1, STP12, STR18, SUB, SUB1, SUT4,
SUVH9, SUVR2, SWEETIE, SYN3, SYP61, TAF4, TAR1, TBL32, TBL33, TCP20, TCP4, TCP9, TCX2, TDT, TED3, TET14, TGA4, Tic20-IV, TIL, TIP1;3, TIP3;1, TLP1, TMO6, TMT3, TOC1,
TOC120, TOC132, TOP1ALPHA, TOP3A, TPD1, TPPD, TPPJ, TPR1, TPR14, TPS13, TPX1, TRA2, TRFL5, TRFL7, TRM11, TRM14, TRM4, TRN1, TRO, TRP1, TSB1, TSB2, TT2, TT4, TT7,
TTL, TTL2, TTN7, UAP56a, UBA 2, UBC23, UBC35, UBP21, UBP9, UBQ7, UBQ9, UCC1, UCC2, UCNL, UGT73B4, UGT74D1, UGT74F1, UGT78D1, UGT85A7, UGT89B1, ULI3, UMAMIT37, UMAMIT8, UPL1, UVH3,
VAMP725, VAR1, VEL1, VEP1, VFB2, VGD1, VIN3, VIP1, VIP2, VOZ1, VPS45, VPS60.1, VPS60.2, VRN1, VSR2, VSR6, WAG1, WAK4, WAKL1, WAV2, WAVH1, WDR5b, WIN2, WIP4, WLIM2b,
WNK4, WOX14, WPP1, WRKY49, WRKY68, XBAT34, XIF, XIP1, XND1, XPB1, XPL1, XTH24, XTH28, XTH7, XTR6, XYL4, YLS2, YLS5, YUC5, ZAR1, ZCF61, ZF2, ZFP1, ZFP3, ZFP5,
ZFP8, ZIP3
